# PMC8894509-12672 2022 466 MOESM2 ESM.xlsx-POLE MSI-up-regulated genes-Unnamed 0

Organism: Homo sapiens
Source: Enrichr library Rummagene signatures
Set type: gene sets mined from supplementary tables of open-access papers
Resource: https://rummagene.com/

Labelled up (1165):
UBE2K, NEK6, ARRDC5, ALKBH5, GLRX2, SHPK, LMF2, RHBDL1, FANCA, SGTA, MED11, LBX2, CYP27B1, PDE12, ABHD15, HDHD5, HAS3, SCO1, TRAPPC5, CHMP7, XRCC6, PLIN3, MNX1, NTAN1, SP140L,
YWHAE, MRPL16, PARD6A, COPS3, ARPP19, CDHR5, POLRMT, ADH5, PSMC3IP, PTPA, TAF9, CD8A, TUBG1, MSANTD3, FADS2, CDCA2, SPDEF, HEATR3, MED16, NUTF2, MYO5C, THAP11, FBXO6, FEM1A, GALNT7,
ALDH9A1, AMH, RAB1C, COL17A1, FASLG, FBXW2, KDM4B, TRAF3IP3, KISS1R, METAP1, GOLGA1, BORCS6, MEX3D, CA5B, AEN, CCL3, NAE1, GLE1, LY6G5C, ENOPH1, CENPN, PHF7, SH3GL1, SAT2, OXCT1,
MKNK2, LRRC20, IL9R, HOXC9, FOXP3, HOXA11, TTI2, LDHD, CCL4, NUDT18, PPME1, CRYL1, GZMK, L3MBTL2, ATP8B3, CXCR5, FKBP15, NPDC1, DYNC2I2, ADH4, SCD, S1PR4, FOXD4L4, SPRYD7, TFF1,
MAPK1, MZB1, AP2B1, USB1, KIR3DL1, MEI1, EEF2KMT, LEO1, SRR, FGL1, IL21R, TYMS, KLRC4-KLRK1, TATDN3, LILRA1, CORO1A, GZMA, POLR2E, TNFRSF10C, NFATC3, STARD5, GLTPD2, NCAPD3, IRF4, F5,
PLEKHJ1, P2RY10, PTBP1, ZNF284, IL21, HSPA4L, ANKRD13B, JOSD1, TNFRSF10B, ZNF221, SLC25A30, DTYMK, TRIM2, RHOH, SPATA2L, PRCD, VPS26B, GLYATL3, ACLY, MCPH1, POLH, SDCBP2, TIRAP, LYG1, ENTR1,
HSD17B1, PRSS53, GRPEL1, FTH1, FBXO7, HOXC11, PDXP, CIB1, NCOR1, GALR3, TFF3, PSTPIP1, VPS4A, MCM5, ACTB, DOK1, FH, OAZ3, MYO19, PPP2R5D, SQOR, OR51E1, TTC24, ARHGEF18, ZNF490,
SAP30, PLXNB2, TTC38, RNH1, ABR, CLDND2, BHLHE22, WDR1, SLC25A45, BCL11B, MS4A1, UAP1L1, POC1B-GALNT4, TOP3A, SCIMP, OSTF1, ZNF557, CPNE7, LAIR2, UCN, PCLAF, ITK, TK2, CENPP, SLAMF8,
LILRA6, TSHZ1, SLC38A7, NDUFS7, CAPN8, CYFIP1, CCDC117, SIGMAR1, PEX11G, ZCCHC4, MFAP1, DIS3L, RNF14, ZNF395, NUP188, FLII, ATP6V0D1, PEX12, ESCO2, SLC27A2, RNASEK, LILRA4, ATP2A3, GAST, MPG,
CELA3B, DAP, HCST, KLRD1, TMEM38B, MKRN2OS, GLOD4, DOK2, PRKCH, TOLLIP, KLRC1, CDPF1, CREB3L1, MRPL23, COX18, SMIM31, ZNF716, MAP2K4, PDK3, FEN1, ARL6IP5, MTCH2, FXN, HYKK, UBR7,
ANXA5, FMO1, SLC27A4, GNA14, REEP6, KLHL22, ZSWIM7, SOAT1, TAF15, ZNF367, ALG9, CD6, COX4I1, CRELD2, TRAT1, FBXO22, NT5DC1, CHP1, OR51E2, NUDT2, LILRB2, PLEKHH3, DLAT, RIN1, NUDT6,
ONECUT3, P2RX1, IGFL2, GPI, HMG20B, KIF13B, SVIP, CCR4, PMM1, EXOC3L1, TSKU, RASSF6, HOXA9, NDUFA6, GINS3, LIPM, DTL, PARVG, CMC2, CCDC107, COQ5, TLE6, FAM151B, DCAKD, HMOX2,
FANCC, VPS18, MIER2, SCGB2A2, ADAT1, ACTG1, FAM13A, DUS2, CD3D, LRRC57, RAB37, EXTL3, BRCA1, SLC9A1, CDC6, MLKL, PFKFB1, CHMP1A, FAM219B, UBXN6, TXLNA, CHDH, POFUT3, WDR76, CES3,
VMAC, ZNF385B, MRPL41, PGAM4, CD44, S100A10, DDAH1, CD7, LILRA3, RUNDC1, RETSAT, CCL4L2, CTDNEP1, UBASH3A, RNF166, FDFT1, FCRL3, CYB5R4, RPA1, ANKHD1, PGAM5, TIGIT, ZNF718, R3HDM4, MRPL40,
SLC25A4, GSKIP, TESPA1, CXCL11, EXOC1L, TRIM3, MPHOSPH6, GGACT, GMPPB, KHSRP, ZZEF1, PIP5K1C, DCTD, STK11, PTPN7, SLC7A6OS, TNFRSF9, EIF5A, CELA3A, OIP5, RBBP7, ANKRD37, FDXACB1, AKAP5, NCBP1,
FOXD4, MND1, TTLL13, RRP7BP, ELAC1, DOCK5, ADAM9, GTSE1, FA2H, SFN, NIPSNAP3B, FAM86B2, ANKRD11, ZC3H12D, VCP, PLEKHM1, GPR68, TANGO6, SLAMF1, PLA2G10, ATMIN, TCF19, SLC25A11, RRP7A, THEMIS,
TTLL12, TMEM62, LACTB, PRF1, SLC7A11, EIF2S1, ABHD5, CXCR6, ATP2C2, SH2D1A, ANGPTL6, NCKIPSD, KCTD14, HMX3, HES5, COX15, ULBP3, OCIAD2, SLAMF7, LRRC26, LSM7, FOXA2, CMPK1, C1QBP, ARHGAP9,
BBC3, MRM3, NOCT, SLC12A2, KIR2DL2, TBX21, SCGB2A1, DPP9, IGFL3, UQCR11, EEF2, EDEM1, ZBED4, HAUS2, ENO2, CTLA4, CCL4L1, DLX5, FSCN2, CCL11, CFD, CCL3L1, LY9, RAD23B, FXR2,
GRHPR, LILRB5, FCMR, AGAP2, ACADS, MOB3A, R3HCC1, FBLN7, CRTAM, HOXA10, TIPIN, TMED6, CTU2, PHLDA2, FANCI, CLN6, GZMB, ULBP2, IGLL1, PIAS4, CCDC25, ERI1, CRLF3, ANXA2P2, SFMBT2,
HPX, TNFSF12-TNFSF13, LONP1, SYTL1, ACD, BTLA, PRODH, GBP5, ABHD17A, GZMH, AP3D1, FCRL5, F12, SPN, PAX6, CCL5, TPI1, LAMTOR1, FOXD2, PKD1L1, KIR2DL1, TSLIG3C, CTNNAL1, DMRTA2, RASSF5,
GLG1, GPHN, DUSP4, HSDL2, RAD51, CTSW, CLSPN, RNPEP, SGCB, MAPK11, DCPS, ZC3H18, CBFB, ENDOG, MTMR6, ATXN10, RRM2, MFSD12, TCL1A, SLCO4A1, SMDT1, GNPNAT1, SLC25A1, WHAMM, LRRC59,
FOSL1, GAPDH, ATP5F1D, ZNF597, TMEM106C, AP4E1, CD80, ELP5, DHX38, RELL2, EIF5AL1, SNAI3, CEP78, AP1B1, SLC31A1, FMO5, GP1BA, CHAF1A, ONECUT1, KIR2DS5, SLC35A4, PYHIN1, GCAT, CSK, APBA3,
MRPS27, ELAPOR1, HSD17B2, LYPD5, RHBDD3, MAPK12, RAD51D, NLE1, SMC1A, LMOD3, SNRNP25, EMC8, IL1A, NUGGC, TRMU, SIRPB1, ADGRG5, E2F4, GPT2, IDH1, TIGD3, COQ2, RNF126, ZNF831, VPS25,
GPAT3, NMRAL1, EAF2, DDX19A, PTPN22, CD274, MAP2K1, ETFDH, NAGA, SIGLEC10, LDHA, IFNG, STAT4, CALM3, FOXD4L1, TRIM35, RPL13, STIM2, AKR1A1, MPND, SMYD4, RAB27A, RAB11A, PRDM8, MBD3,
TP73, TRMO, HSD11B1, HACD3, NIPA1, MUC5B, AJM1, ETHE1, RBM18, PRTN3, NOP10, RMDN3, PDP2, TKFC, CCSER2, RAPH1, TXN2, ZNF732, BUB3, NUDT7, SHMT1, KIF1C, SCAMP4, CD247, NCR1,
GALNT4, XIRP1, RABL6, SELENON, KIR2DS1, GAMT, PRDM12, NSF, KLRC4, FCRLA, TXNDC17, BTBD2, CXCL13, LNPK, HOXC10, HNF4G, VDAC1, KPNB1, WDR18, ARL4D, IDNK, PEX7, LAIR1, MTUS1, PPP6C,
NANS, B3GNT4, ALAD, APRT, SURF4, DHX8, CDT1, GNA11, MAPK9, ALG12, UBQLN1, ATP6V1B2, RAB1B, IL2RG, ARRDC4, GOLGA3, ATP5IF1, GAS2L1, HNF1A, DHRS13, GCH1, FN3K, MAPK8IP2, TOX3, ZNF595,
GANC, OSGIN1, ZNF117, TEX264, IL18BP, STIM1, TSPO, JMJD6, SLA2, SLAMF6, FOXD4L5, SREBF1, CCRL2, TMEM150B, TNFSF9, ACSF3, ARHGAP15, DFFB, KIR2DS2, KCNMB1, LMNTD2, GFI1, COG8, METTL16, TRIM36,
PIK3R3, MYO1C, BCL2A1, DPY19L1, FLCN, BAHCC1, WWP2, ADAM22, SDC1, SNAPC2, HARBI1, BAIAP2L2, MRPL54, EMC6, MED31, SIGLEC11, MTFP1, RETREG3, HMBS, CES2, FOXL1, PFN1, CCL18, CACTIN, PSMD7,
CCDC125, ZNF726, PKDREJ, RPS27L, PPP2R1B, TSR1, CHADL, FBXL8, SIRPG, UGDH, PPM1M, NCAPH2, PHPT1, GTF2F1, SLC68A1, NPM2, ITGB7, PCED1B, BCAR1, LMNB1, RANBP3, CCL2, PDCD1, EOMES, GALNT10,
PGP, UTP4, CBARP, ACO1, CD2, NKX2-2, SAR1B, SREBF2, RPS6KA1, POLR3GL, GCHFR, MCUB, ANXA1, AGR2, MRPL57, CCL22, RTN4IP1, PCSK4, CTCF, DHODH, CD79A, DUS3L, ASPHD2, ZNF708, PLD5,
MPDU1, NXPE2, ZBTB7A, CD27, FDXR, PARP16, POLE3, CXCR3, ITPK1, IL12RB1, IL2RA, EFL1, CYSRT1, FBXW5, TMOD3, ZNF575, ELL3, TRPM6, CKLF, IGLL5, EIF1, ALDOA, CCND1, ANXA2, ANKRD24,
ZNF558, AAGAB, UHRF1, SALL1, CERKL, PPP3CC, RPL22L1, ZBTB32, ERO1A, TCF3, KCNN2, KIR3DL2, BLOC1S6, SLC6A14, AMBP, LCP2, SURF1, HK2, ERGIC1, MSH4, EN2, FOXC2, PACSIN2, DPP7, HEXIM2,
ZNF728, PAQR4, NDUFAF1, DOT1L, KIR3DP1, SLA, CD3E, LYSMD2, AKIP1, GNPDA1, KLHL18, GULP1, MLX, TRABD, MTA2, CTDSPL, ARHGAP45, PLA2G3, AP1S3, SIT1, JAKMIP1, NLRC3, ARFIP2, ZG16B, TNFRSF13B,
NOL3, DPM2, GID4, SASH3, IRX5, DHFR, GDF15, GRIN3A, KIR2DL5A, PTPRC, NTMT1, FOXD4L6, CDC45, INSIG1, LAX1, TMEM210, NIPSNAP3A, RPS15, ITGAE, TTC19, KCNRG, DOLPP1, ALG2, ELAC2, DDIT4,
UQCRQ, KIR2DL3, CALHM6, CD101, CALML4, CCR2, ARHGAP19, AP2A2, HASPIN, GZMM, GBE1, SP140, PYGB, DOHH, DOK3, TRPM4, TGFBR3L, AOC2, CCDC183, ANGPTL4, MALL, HMX2, RIMKLA, CCL8, TNFRSF10A,
MTHFD1, LEFTY1, CRADD, NDUFB10, SNX20, GMIP, CNN2, SFXN1, HSPA8, LAG3, SOWAHD, PTGR3, TNFRSF10D, ANKRD22, LEPROTL1, ADAP1, RHOA, SKA1, FZR1, PKM, TRADD, SAPCD2, PKN3, REEP5, MON1B,
ZNF90, MAP1LC3B2, TMEM238, PSPN, ARPIN, EI24, GINS2, ANKHD1-EIF4EBP3, TRAPPC2L, GPR171, TNIP3, HERC3, TCF25, CYGB, PPA2, CCL3L3, GPR25, DECR2, NT5E, PTPN9, IVD, SLX4, LGALS1, CDCA7, TMEM141,
TMEM220, POC1B, RTF1, KNL1, ETFA, B4GALNT3, WSB2, ACBD5, SEC16A, POLDIP3, CSNK2A2, HSBP1, GRIN1, HINT1, MSX1, RRM1, UFSP2, SLC39A3, LILRB1, KIR2DP1, ADM, CLN8, MAP1LC3B, CCDC43, ICMT,
YWHAH, PHLPP2, TMEM268, CITED4, GPX4, RGR, BNIP3, KIR2DS4, CLPP, SF3B3, PKDCC, MAPK6, AMIGO2, NELFB, NCLN, ICOS, ATPAF2, KIR3DS1, MED18, GPR174, LMNB2, TRPM2, KCTD9, IGFL4, PDCD1LG2,
PCSK9, ZDHHC7, TIGAR, KIR2DL4, IL27, TIMM13, PHF5A, KIR2DS3, MAP2K3, DDX23, DHRSX, TNFSF12, CSNK1G2, KIAA0586, FAM86B1, COX10, WRAP73, TOR1A, KIR2DL5B, PRPF8, TUBGCP5, HMGN5, ME2, MST1R, SPOUT1,
PRPS2, MNDA, MRPL50, SF3B2, SIRT6, CENPM, CXCL9, BHLHA15, COMMD4, LIMD1, ARFGAP3, HADH, HDAC10, ACAP1, SLC6A6, PSMB6, TP53I13, NAA35, GSR, PHKB, KLRK1, LYZ, JMJD7, DAPK3, MANEAL,
SF3A2, BMP2, PDHX, CCDC116, BRI3BP, SYAP1, RAB26, CDKN1A, HEXB, OGFOD1, STT3A, ADPRM, ADNP2, CD70, CASP3, PGAM1, CCR5, PPFIA3, JSRP1, TMSB4X, LILRA2, GOT2, CLEC12A, MVD, TEP1,
SESN2, CAPZB, PSME3, PLCXD2, CCR10, RSPRY1, ZNF683, CD244, GNB1, SUCLG2, ADORA2B, CFL1, VPS37A, NMNAT1, RPL7A, GRM2, VPS53, NR4A2, TREH, CD3G, HHIP, TMEM144, DHFR2, TOR1B, RASAL3,
CORO1C, DDB2, MYOM2, WNK4, CCL13, PMPCA, FAM120A, MAMDC4, PCK2, THOP1, HILPDA, FICD, CHST3, EHMT1, B3GALT9, NKG7, SRMS, CYB5B, TUBGCP4, CD96, MPI, PBK, LTA, LPCAT2, DIAPH1,
TTLL11, IL2RB, VPS26C, CHAF1B, NLRX1, GRAP2, NDUFC1, PCNA, TALDO1, UBE2G1, LDLR, AP1G1, ULBP1, NRN1, OAZ1, PPP6R2, UCK1, MESD, TNFRSF17, LFNG, TSTD3P, KIR3DL3, GALNT12, LCK, RFWD3,
ACAT1, NUP50, PDZD8, PLD6, POLR3H, MRPS34, BNIP3L, COASY, FOXD4L3, DAZAP1, COQ9, UBR1, ENO1, SIGLEC16, COMT

Study: PMC8894509
